Organism: Bos taurus
Source: Gene Ontology annotations
Aspect: molecular function
Evidence codes: IEA electronic annotation

Genes annotated directly (1):
- GPHN (gephyrin): enables, IEA

GO term: molybdopterin adenylyltransferase activity
Catalysis of the reaction ATP + molybdopterin = diphosphate + adenylyl-molybdopterin.
Identifier: GO:0061598
Parent terms: is a adenylyltransferase activity
